Organism: Homo sapiens
Source: Harmonizome dataset DisGeNET Gene-Disease Associations
Set type: disease
Association: gene-disease associations curated from genetic association studies
Measurement: genetic association by data aggregation from genome-wide association and other genetic association studies

Genes (30):
PAK1, GDNF, IGFBP3, KRAS, IGF1, HGF, TIGIT, CRTC1, ALK, PDPN, AKT1S1, SOX2, HSPB3, PIK3C2B, BRAF, HSPB1, PIK3CB, TTF1, CALCR, HSPB2, PIK3CD, DLL4, PIK3CA, CD274, PDCD1,
FGFR1, TNFRSF18, PIK3CG, EGFR, NKX2-1

Set: Squamous Non-Small Cell Lung Cancer
Link: https://www.disgenet.org/browser/0/1/0/C4509816
